Organism: Homo sapiens
Source: Harmonizome dataset Klijn et al., Nat. Biotechnol., 2015 Cell Line Gene Expression Profiles
Set type: cell line
Association: gene-cell line associations by differential expression of gene across cell lines
Measurement: gene expression by RNA-seq

High expression (1058):
MST1P2 MIR4695 SNORC SULT1A2 RHOBTB1 C20orf204 SEMA4G AGMAT KIAA2013 GLUD1 PCYT2 ESPN CRLF1 MRPL43 VWCE MCCD1 SULT1A1 AMT FTCD LYPLA2 MST1 MRPS26 TKFC FBXO31 SELENOP
MASP2 CTNNBIP1 ALDH4A1 APOM HYAL2 DNAJC16 PEBP1 CCDC152 RFNG FMO5 EPOP SMYD5 TCEA3 LCAT TUBG1 AIFM2 HEXIM2 KHK SNX5 ABCG5 HPD AOC3 PIPOX ETFB MBNL3
ZCCHC3 WFIKKN1 PHAF1 GPD1 DNAH17 LEAP2 TMPRSS9 EML4 CROCCP2 HYAL1 ACAA1 DDOST C3 FDXR AFMID AKR7A2 COASY TGFBR3 CDIP1 GPAM SLC25A10 PFKFB1 TTC38 C2 RBP5
VPS54 CHDH FAM8A1 ELP1 GAMT APOE CYP3A7 SERPINF2 SOAT2 ACOT2 SEMA6B LBX2 AGFG2 MAP4K4 SLC25A33 TMEM150A PEX14 C4A C4B_2 C4B ASPSCR1 TMEM59L RAB42 CIMIP2B C5
SERPINF1 ARHGEF10L LZIC SLC13A3 MTG1 ABCC6 RAB11FIP3 ANO7 ARID3A ACTA1 SMPD4 TFB1M HSPA12B ETV4 HNF1A CNNM2 TUBB1 SHBG FAM169A NCOA4 ABHD14A-ACY1 ACOT1 CCDC146 ACADSB PHETA1
PLIN2 C8G IGFALS SLC66A1 DDI2 PEX10 QPRT KIZ SLC39A4 NKD1 ANG GALE PDF CAMK2N1 ACY1 RPS6KA3 ALDH18A1 ENTPD5 TTLL4 FGFR4 ITPKA MPHOSPH10 MRTO4 RNASE4 ARL5B
CORT ZNF385C SCARB1 GLTPD2 CHPT1 ABCC2 MLXIPL CRLS1 ZRANB3 FBXO2 C2orf72 GALM WDR59 PAQR8 PECR AHCY TIPE1 CDIPTOSP PSMF1 BORCS7-ASMT ALDH8A1 DOHH ATG4B TUBG2 PKLR
PDE6G MTSS2 FN3K NOTUM LOC100506860 PRPSAP1 SLC13A4 PROZ SNORD119 CDC34 RAPSN SLC39A5 PLLP CDHR2 PLEKHB1 SLC51A ZSCAN5B SNORD86 VPS25 OAF MINPP1 SOX12 PLOD1 EHHADH KLB
TMEM74B SAC3D1 DDRGK1 CYP27A1 PCNA POR ERRFI1 PANK1 HSPD1 PIGU MCM3 APOC1 SLC26A1 DHRS2 RTKN SLA2 VWA1 RABEPK NSMCE4A OBSL1 LBX2-AS1 SLC2A4 LINC00526 ZNF593 LRRC20
NMNAT1 EMC1 CNOT11 EFNA2 C11orf16 B3GNT1 SLC29A3 CCDC183 PANK2 EFCAB12 SLC5A6 KAZN H6PD CST3 AS3MT NPC1L1 FKBP1B REEP6 GLYCTK COL9A2 RASGRF2 UBE4B MYORG TMEM52 MMD
NAALADL1 ABT1 SFXN5 SLC35D2 NEU1 MAN1A1 EHHADH-AS1 IL17RB PCNA-AS1 ATE1 TBX10 KLC4 CKMT2 PPIF SLC23A1 CNPY2 BANP ATP6V0E2 DQX1 MGME1 RALY TASP1 PIGZ IGF2BP1 STAU1
FGFR3 RBBP9 POLR3A MZT2A D2HGDH NEDD9 PRKCZ WNK2 DECR2 ZNF444 GFER GK LZTS2 ATIC SEMA3B SNORD23 ZCCHC2 FBXL22 SPHK1 GOT1 MORN3 CPPED1 CCNJ CTDSP1 AKAP1
NOP56 UCKL1 WWP2 GPT2 TACC2 PLK1 KIF17 CAPZB ZNF771 OGFOD2 ZSCAN5A HS2ST1 NR6A1 SLC11A2 SNRPB RGS12 ACADS INPP5A SLC4A11 FBXL15 TMED6 VSIG10L TFPI NINL PNCK
TMPRSS6 SPRN HGD PCSK6 LDLRAD1 CIDEC PCBD1 SLC2A9 THAP3 GCHFR MGST2 COG8 COL27A1 STXBP4 SMIM26 STK35 PLCB1 ABAT GASK1B MPST EXOSC6 TCTN3 CGREF1 ZFAND2B COX11
AQP11 SPATA2L VTN NINJ1 OGFOD3 ZNRF3 SLC2A3 GATB HSPA12A CFB SLC2A8 LOC399900 VAMP3 CLUHP3 CHPF TNFSF4 ACSL4 RAB17 ASAP3 DNAJC11 AIFM3 SAT2 RNF208 CPED1 SLF2
PSKH1 SAPCD2 FZD5 SEMA3G GSAP TMEM201 ATRN HSD3B7 MCRS1 CACNB4 FBXW4 SCAND1 USP27X-DT METAP1D AAMP PPP4C SEPTIN9 HHEX GPX3 HMGCL VIL1 DHRS11 AMN SESTD1 DMTN
CEP43 CEBPA LOC654841 METTL8 PEG10 OTX1 HPX EHBP1 LCOR NEK10 SPOCK2 NOMO2 ATAD3C TET1 SLC25A1 MIIP FARP1 DDX19A ACSF2 XYLB MIR4641 WASH7P GAA CAMSAP3 FBXO17
FAAP20 SLC16A3 FAM120A2P CHRD TYMSOS NPB SDF4 MGRN1 SYCP3 RBM19 DDX19B TMEM53 TMCC1 EXOSC10 HNRNPLL FRAS1 NICN1 HK2 BOLA2B TUSC2 TMEM51 TMEM51-AS1 GPER1 RNF157 STK25
ECI2 KAZALD1 PRDX3 STAR FAH DHX33 IST1 DLX1 SMARCA1 GALK1 POLE4 CES2 ALDH1B1 GALR2 VPS33A FZD4 PHKA2-AS1 RPN2 HS6ST1 FOXH1 MACROH2A2 PUS10 SSC4D KIF22 SF3B5
TGOLN2 ERLIN1 RNF157-AS1 FBXO44 CHCHD5 SLC39A14 USP6NL TMEM198 LOC100132215 CHADL RAP1GAP EIPR1 DLEC1 ENO1 TMT1A FCGRT WRNIP1 LIME1 TMEM177 ODC1 UGGT1 ARMC5 MGAT4A SLC6A8 CS
ABCC11 LRP1 DLX2 PNPLA3 USP2 MUL1 ARHGAP18 GRK5 ABCD4 P4HB IQGAP2 ENTPD6 MRPL10 EIF6 MAMSTR FOXP4 VARS2 TPRG1L NAGPA GMDS ACTA2 CRYL1 PHKA2 ADISSP TM9SF4
IDH3B FCER1G LRRC47 LOC100130027 MPZ PPM1H CHKA ANKRD65 PLEKHJ1 RABL6 RAC3 SLC16A13 COL9A3 TMEM106A NAGPA-AS1 LRP4-AS1 HIF1AN CPNE1 ABHD14B EEF1E1-BLOC1S5 CD4 TRIM24 LOC654342 PLXNB1 NIPSNAP1
ING5 SLC23A2 GDPD3 RASSF4 AK4 NPHP4 COQ6 RBCK1 ACOX2 NUDT4 SRM EMC8 PNPO BORCS7 CNNM3 DGAT2 FASTKD5 ALDH5A1 PLAGL2 PRKAB1 ATE1OSP CP MVB12B TRPC4AP LYRM1
INHBE SLC34A3 DNAJB13 MFN2 PREB CPE EARS2 CLSTN3 WRAP73 MAIP1 MXRA8 UNC5CL LOC100294033 ACSBG1 DOK4 CERS4 MRPS23 ANKRD16 C20orf96 ATP7B OGG1 RBKS ITPA NAALAD2 CENPV
RNF5 ZFAND2A AK3 S100A3 MERTK PPIL1 SEPHS2 TMEM101 LRP4 CLUL1 NEK8 TRUB1 COBLL1 CCNE1 PRRT1 GPR157 NHSL1 TGIF2-RAB5IF NECAP2 SCML1 PDPK1 ZSWIM5 ATAD3A PTGDR2 RRBP1
ZBED1 BNIP3 POLR3E TMED5 CASP9 CEACAM1 PCYOX1 LOC100288846 PPP1R27 IQSEC1 MRPL50 RAB5IF THAP4 SLC9B2 KDM1A PHF10 MICU1 TEX56P SEC16B ROCK2 KCNIP2-AS1 TTC31 UNG ROBO1 ARL6IP4
ZFPM1 PLCXD1 NOMO1 AP5S1 ENPP1 CDC25C WDFY2 LOC439994 PRPF6 TBC1D22A ECHS1 ENO1-AS1 EEF1E1 ARSB CARHSP1 GLDC SULT1A3 ERBB3 TMEM86B ID1 LOC148709 KLHL21 CAGE1 SHF PDZD7
LOC100506730 UBIAD1 NOB1 KANK1 ATP2A1 SPG7 PI4KAP1 BOLA3-DT NEURL2 RAB4A CA14 IDH1 AURKAIP1 ACP1 CARD9 SPNS1 DCAKD SHLD1 LOC100506990 TTC21B PPM1G PCGF5 LINC01963 FTL MCFD2
AGBL5 POTEF TTYH1 MYO7A PDIA6 HIRA PC CYB5R3 ACD C16orf86 SRC AGBL3 NAGLU SLC35H1 DNAJC22 LPAR6 BPHL DCBLD1 PROS1 CFAP221 PTK7 ENTPD7 PITHD1 UPB1 KATNB1
LOC100652894 MSRB1 COLEC11 ATXN7L3 PAFAH2 ASPRV1 CCDC183-AS1 ABHD16B NSFL1C SAP130 SLC35D1 PAQR7 PTPRA DIP2B MRPL14 MCM5 CRADD MRPL23 IFT52 SLC43A1 CLCN5 COLGALT2 HSD17B1 GLRX5 THAP11
GNMT CENPS-CORT BAG6 MAMDC4 MAPK14 SHPK COA3 DGAT1 TNFRSF19 LRP3 RRAGA TMEM143 ABHD14A REXO4 CCDC57 ZBTB40 NR2F6 NOL4L ITPR2 COL2A1 SYS1 INSIG2 BLOC1S5-TXNDC5 SPHAR PDE4C
LOC100505870 SESN1 DUSP16 CD320 POLR2E FLJ21408 TXNDC5 SPATA20 UXS1 MAD2L2 MALT1 S100A1 AUH HSP90B1 ASIP TMEM45B AGTRAP LINC01134 KIF1B SLC24A1 HIC2 MTOR NFIL3 NUDT8 CHD1L
TMEM123 COX15 BSG HSPE1 LYRM4 BAX GNAZ LRRC61 ALDOA AURKA POLR2C NUDC MRPS16 GORASP2 TARBP2 BLOC1S5 RDH12 NHERF1 TMT1B NFE2 CEL ZNF787 ZBTB12 LOC100506124 LINC00115
SNHG4 SUOX MIP MIR1914 RNASET2 FGFRL1 PDZK1 IKZF4 CCNP AEN PDIA5 AFG1L PHLDB3 ACAT2 KDM8 GNRH2 ZNF517 CLDND2 CASS4 AVPI1 TRNP1 PLIN4 NAGS PRMT7 AGPAT1
EBPL PGD PLA2G15 CCNY BMP4 RPL13 HMOX1 AKR7L ALDH6A1 SHROOM1 DSP MRPL38 ST7-OT4 PMPCA TCAF1 ITGB2 SNORD99 C17orf100 ELOA-AS1 FOXRED2 RARS2 ANKMY1 MRPL27 PON2 LOC729088
PTCD3 SNORD49B MDM2 UROD COXFA4L2 SLC66A2 TMEM169 SNRPC H3-5 GREB1 DCXR PAPSS1 DEXI PTCH2 DOCK6 ROMO1 TGIF2 MMS19 PRSS36 BRD7 LOC100131373 ABLIM1 C19orf25 PYM1 TSPAN6
ACBD4 SLC12A4 ZBED3 CPSF4L MIMS2 SOX9 SLC38A2 SLC7A2 SHMT2 CSNK2B MZT2B GTF3C2 GMNN PGAM1 MIR1227 ZNF503 ANXA4 CFDP1 MMP15 EIF2B4 NANP MIR1226 ACOX1 VMA22 LOC100505564
MVD APRG1 HACL2 CDR2 ZNF346 SEC23IP CELA2B CDT1 GLS2 ATF2 SNORD50B SUSD1 PTP4A1 MPND STAM COPS7B SNTB1 NBPF1 DIS3L2 NADK PRKRA NOL7 TAGLN ARL5A UGDH
ZMYND8 CLCN6 GTF3C2-AS1 EFNA1 ACKR2 FASN LOC100507554 ID2 PI4KAP2 ESAM GLUD2 ANXA9 SLC19A1 MOGS ASRGL1 IDE ISCU ACTR1B ADAMTS4 BOK PKD1L2 PPP1CC MIR3615 ACAP3 WFS1
MFNG PEX39 ANKRD39 NUCLEOLIN TBC1D20 PARK7 AMDHD1 BAMBI GSTO1 SF3B3 KAT8 TLCD3A CHAD ZNF511 DHDDS SLC67A2 ZMYND15 ARLN TMEM181 SEPHS1 PIDD1 CCDC69 TFR2 ZNF563 EMILIN1
FBLN1 NEK3 ELOA RNF166 AMHR2 ICMT ABCD1 UPF1 FCGBP IL17RE GSS LOC143188 ANAPC1 DNMT3A LOC100129033 ZNF512B GGCX TRIB3 ACACB RERE GDI2 NBR2 ABCD3 HADHB CSKMT
WDCP GRTP1 PFDN4 SIAH2 NUDT7 SLC25A39 IFNGR1 FUS NFATC3 TEAD4 ACOX3 LMTK1 EXOC7 NPPA-AS1 ANPEP DNAJC12 NELFCD RREB1 FAM171A1 HSP90B3P DBNDD1 HNRNPCL1 HSP90AB1 SYNE4 LOC649330
FLVCR2 HDLBP TAS1R3 DNAJB1 RDH5 MCEE TCF7 TRIM47

Low expression (536):
SELENOH, TRAF3IP3, GPR180, SRI, CFAP45, SETD7, SLC35E4, RBM23, CCDC71L, CD47, ZNF438, ELK1, SLC45A4, LIPE, IFT43, GPD2, HIVEP3, MFSD2A, SLFNL1-AS1, MBOAT2, NSD1, EID1, LYSMD2, TBC1D32, SLC41A1,
CD81, SNHG15, PURB, CDC42SE1, DGCR6, TYW2, MATN1, PCNX2, ASPHD2, SH3BP5, SCMH1, MEF2D, HECA, TMEM17, MIAT, CDK20, INMT-MINDY4, GARIN5A, ZXDA, LOC100130950, FAR1, CACNB3, DNAH11, BCAT2, GALNT7,
SEPTIN7, PRKX, ACAP2, HK1, CDCA7L, CRNDE, CDK10, EEIG2, CSTF2T, RBM43, PPP1CB, MINDY4, TBC1D15, PI4KB, SLC7A5P1, INTS6L, PHF20L1, ZNF462, FAM89A, TRERF1, SOCS4, UHMK1, FBXL5, TIPRL, NUMBL,
CD82, MYNN, BCL2L13, ZNF227, MATN1-AS1, FAHD2CP, VAMP4, NSMCE3, DGKE, ZNF141, ZNF75A, OSBPL1A, TRIM69, MAP3K21, NAV1, CTSO, LOC100506114, LYST, TEX14, BTBD9, GRAMD1C, SSBP2, GDI1, OCIAD1, DDX60,
PFKM, RNASEL, MARVELD1, DUBR, CNOT4, NOTCH2, LOC653712, IQGAP1, CDC42EP3, FBXO28, PAIP2B, C7orf25, FOXO6, PLCG2, OSBPL5, PRKAG2, NMRAL1, PDP1, PARP6, PRO0611, LOC100507373, RLIM, HAPLN3, CHIC1, EMC10,
FMO4, ZNF391, ATP2C1, LOC400099, ADHFE1, TAGLN2, ERGIC2, BLZF1, MT-ATP8, WDR44, ULBP3, GOLM1, PPIE, FREY1, TMEM65, NOTCH2NLA, SNHG28, TANC2, PKD1L1, GPAT2, ZC3H11A, ETFBKMT, BPGM, MT-ATP6, LMOD1,
HPSE, PHF6, LILRB3, ZNF148, ZNF302, FBXO32, LTBP4, DNM3, EXOC8, DUSP2, RUBCN, SIPA1L2, OCIAD2, GEM, GRID2IP, CFP, CCNE2, LINC00847, YWHAZ, ATP11B, HMGN2P46, OSGIN2, CCDC136, FOXJ3, SCRN3,
KCNK6, ULBP2, NMD3, ZNF226, SLC30A4, PPP2R3A, POGK, EXOC1, NSRP1, MMGT1, KLHL42, GABPB2, FYTTD1, UTP23, TBL1XR1, XRN1, TEX30, ASH1L, MLF1, ZNF239, ANXA1, TBR1, PIAS3, THAP5, APOLD1,
APBA1, ZMYM6, INTS8, MBOAT1, LOC145783, ARL16, IRS2, GATAD2B, ANKIB1, SLC44A2, RTL8A, TFAP2A, UBE2W, DCUN1D1, INTS3, VPS35L, CAPS2, ZNF586, LRRC57, ZNF197, RBM12B, PTGER4, PTPN13, BTBD6, HMGN5,
BMS1P20, TAF2, CHD3, RASA3, FRYL, HUS1, DOCK9, RETREG1, SLC37A1, LOC100131347, DPP7, VPS50, PDCD10, EFCAB14, ZSWIM6, PPARGC1B, ALCAM, RMP64, SMKR1, RBM18, RTN3, PADI2, PROM2, PDE6D, TMEM109,
ETV7, ZFYVE28, LDHB, HERC5, UBR1, ZNF467, SHROOM3, SAMD9, JAZF1, ZBED5, UTP25, FXYD5, C1orf56, UBE2H, HOXB7, ALS2CL, SEPTIN3, NCK1, LOC283588, C1orf21, LUZP6, MTPN, MGLL, ARL4C, BDNF-AS,
TENT5C, HYI, RFX2, PLCL2, PPP1R15B, ZBTB41, PXMP4, SLC39A8, GARIN1A, MSL3, TWSG1, OGFRL1, RND3, TMCC3, KCNN3, PFKP, CEP97, RAP1A, RESF1, IDS, IMPACT, PIP5K1A, ADGRL1, TTC39B, ADCY3,
ANKRD44, PEA15, NPL, MAP7D1, PAK1, IFIT2, FIGNL1, LINC00630, STAMBPL1, SCNM1, MCIDAS, INPPL1, SELENOT, CCDC112, HTATIP2, ZNF766, POLK, CBR3-AS1, FAM3C, OTUD6B, TSC22D3, MUC1, EIF1, PIERCE2, MAP3K7CL,
WLS, KLF9, TSPAN5, KAT2B, ZNF862, TMOD2, LY6K, LIG4, TNFAIP8L2-SCNM1, USP38, OTUD6B-AS1, ZSWIM4, RPS6KA5, DNTTIP2, ADGRB2, PTPRE, NBDY, LTBP1, ZNF280D, IQSEC2, ETV3, SCD5, PHOX2A, STK17B, SSPN,
AGPAT4, ZNF567, THSD4, MT-ND4L, CAPZA1, MAPRE3, IQCE, TPK1, PARP8, DNAH7, AMMECR1, PIN4P1, ARHGEF9, MT-CO2, ZNF354A, RTL8B, TMEM44-AS1, ALDH9A1, ZNF800, VBP1, SLTM, CYCS, TPBG, PAG1, ETS1,
ARL14EP, SNX13, SRPK2, ZBTB11, NBPF10, TOMM7, CEP19, PSMD5, GABBR1, GSK3B, SUSD5, ATF7IP, ZFX, METTL18, TMEM86A, RARB, JCAD, SP110, RBM48, RNF14, OAZ2, OBSCN, OGA, MCM6, POT1,
ISY1, MCF2L2, TP53BP1, RSRC1, PNPLA8, LINS1, CUX1, DERL1, DMTF1, TXK, FOXK1, SMC4, LOC100049716, MED12L, KPNA4, LRP10, SPTBN4, TMTC2, POLR2M, HDAC9, FHL1, MCTS1, MAX, LOC390937, ABHD5,
KRTCAP2, MTMR6, SEC14L1P1, DBR1, RO60, KHDC1, ZNF22, UBA3, CHST11, H2BC11, USP16, FAM131B, MSN, ZRSR2, KLHL35, NEK7, ZHX1-C8orf76, CBLL1, GALNT18, CD44, LSG1, WDR76, H4C8, ZNF45, NFATC1,
NBN, PMEPA1, H2AC11, MPP2, BROX, MACIR, HECW2, SNAPIN, LRTM3, UTP11, JOSD2, ATP13A3, CENPL, ANK3, PRAF2, ME1, ZNF146, MDFIC, ZNF557, ACER3, BDNF, KDM2A, IQUB, COPS5, RNF169,
MAP7, TRANK1, ARHGAP42, GSTP1, ATG3, KCTD12, TRIB2, ZMYM5, UXT, PRELID3B, TRIM21, ARNT, ZNF22-AS1, P4HTM, ZNF876P, CDH24, SUN1, NIBAN1, MPP3, ZBTB21, EIF2S1, MIRLET7BHG, CLMB, TRIP6, CD83,
AAGAB, DNM1P35, SDCBP, NFATC4, CYP2U1, LOC202181, ZNF260, JAG2, ATP2B4, TP53I11, BACH2, ETV6, MKRN1, PPP1R3B, ARHGAP24, SNX6, ZNF224, GLIPR2, TMEM79, BCDIN3D-AS1, CBR3, RRAGC, USP33, GCOM1, TLL2,
CRTC2, PRKCE, CYP1B1, CBX3, ZFAND5, H2BC5, LY6E, NUFIP2, LOC493754, TTLL7, GNG12

Gene list: C3A
